Organism: Caenorhabditis elegans
Source: WormEnrichr library Coexpression Predicted GO Biological Process 2018
Set type: genes predicted for the term from their co-expression with genes already linked to it

Genes (191):
AC3.5, acn-1, acox-1.4, acox-1.6, act-1, act-5, acy-3, agmo-1, ajm-1, aldo-1, alp-1, apm-1, asb-2, asd-2, atgp-1, bar-1, bas-1, bicd-1, bli-3, blmp-1, bre-1, bus-24, bus-4, bus-8, C05C8.7,
C14B9.2, C14H10.3, C18B2.5, C38H2.2, che-10, clec-78, col-14, col-34, col-48, col-76, cpna-1, csq-1, ctsa-2, deb-1, dep-1, dhcr-24, dnj-7, dpy-11, dpy-13, dpy-18, dpy-2, dpy-3, dpy-31, dpy-5, dpy-7,
dpyd-1, dre-1, dys-1, eat-17, eef-1A.2, eff-1, egl-13, egl-15, egl-19, egl-44, elo-3, emb-9, eps-8, exc-7, F11E6.8, F26A10.2, F35H10.10, F36H9.5, F43B10.1, F54D1.6, famk-1, fut-8, gas-1, gbf-1, gcp-2.1,
glf-1, gly-5, gon-1, got-1.2, grd-5, grh-1, gsnl-1, gta-1, haf-4, haf-9, him-4, hlb-1, inx-16, jph-1, K02G10.5, kin-2, kin-29, let-2, let-268, let-4, let-805, lev-11, lin-42, lon-3, lon-8,
lrp-1, madf-5, mans-2, mboa-1, mca-2, mig-6, mlc-1, mlt-10, mnr-1, mrp-1, mup-2, myo-3, myrf-1, nas-37, nekl-3, nep-2, nhl-1, nhx-2, nhx-8, nhx-9, nid-1, nkb-3, osm-7, par-1, pat-12,
pat-2, pat-4, pcp-3, pcp-4, pept-1, phy-2, ptr-1, ptr-18, ptr-4, qua-1, R07E3.1, ram-2, rig-6, rol-6, sdha-1, set-27, set-30, shn-1, slo-1, sma-5, smp-2, soc-2, spon-1, sqt-1, sqt-2,
sqt-3, srf-3, syg-1, T01D1.4, T04B8.5, T06A4.3, T16G12.1, tag-123, tag-343, tdo-2, tln-1, tnt-2, tsp-14, uig-1, unc-112, unc-15, unc-27, unc-44, unc-52, unc-53, unc-54, unc-68, unc-70, unc-82, unc-83,
vab-10, vab-19, vha-12, vha-20, vha-5, wrt-1, wrt-4, Y16B4A.2, Y18H1A.9, Y32F6B.1, Y38F2AR.12, Y47G6A.19, ZC434.9, zfh-2, zipt-13, zoo-1

Gene set: extracellular matrix organization (GO:0030198)
